Organism: Homo sapiens
Source: Enrichr library Pfam Domains 2019
Set type: genes whose proteins contain a domain or belong to a family
Resource: https://pfam.xfam.org/

Genes (11):
EGLN1, EGLN2, EGLN3, OGFOD3, P3H1, P3H2, P3H3, P4HA1, P4HA2, P4HA3, P4HTM

Gene list: 2OG-FeII Oxy 3
